Organism: Homo sapiens
Source: miEAA, NPInter mature

microRNAs (22):
hsa-miR-145-3p, hsa-miR-502-3p, hsa-miR-183-3p, hsa-miR-1257, hsa-miR-16-1-3p, hsa-miR-587, hsa-miR-377-3p, hsa-miR-1-3p, hsa-miR-331-3p, hsa-miR-613, hsa-miR-4291, hsa-miR-505-3p, hsa-miR-29c-3p, hsa-miR-3144-3p, hsa-miR-29b-2-5p, hsa-miR-664a-3p, hsa-miR-1225-3p, hsa-miR-29a-3p, hsa-miR-541-3p, hsa-miR-212-3p, hsa-miR-501-3p, hsa-miR-206

microRNA set: SLC31A1
